Organism: Drosophila melanogaster
Source: FlyEnrichr library GO Biological Process GeneRIF Predicted zscore
Set type: genes predicted for the term from their co-expression with genes already linked to it

Genes (52):
- Rbf (Retinoblastoma-family protein)
- mop (myopic)
- Su(z)12 (Su(z)12)
- woc (without children)
- hang (hangover)
- Sara (Smad anchor for receptor activation)
- emb (embargoed)
- pds5 (precocious dissociation of sisters 5)
- trr (trithorax-related)
- Sec16 (Secretory 16)
- Nup154 (Nucleoporin 154kD)
- Prosap (prosap)
- Polr2A (RNA polymerase II subunit A)
- pcm (pacman)
- snama (something that sticks like glue)
- Rok (Rho kinase)
- ens (ensconsin)
- POSH (Plenty of SH3s)
- cg (combgap)
- mld (molting defective)
- enok (enoki mushroom)
- bin3 (bicoid-interacting protein 3)
- cos (costa)
- Pak3 (Pak3)
- Dcr-1 (Dicer-1)
- hop (hopscotch)
- l(3)mbt (lethal (3) malignant brain tumor)
- Spc105R (Spc105-related)
- Src42A (Src oncogene at 42A)
- Ge-1 (Ge-1)
- cnk (connector enhancer of ksr)
- Sos (Son of sevenless)
- Mi-2 (Mi-2)
- sktl (skittles)
- Nup153 (Nucleoporin 153kD)
- vimar (visceral mesodermal armadillo-repeats)
- dos (daughter of sevenless)
- Nup358 (Nucleoporin 358kD)
- scra (scraps)
- Su(dx) (Suppressor of deltex)
- hyd (hyperplastic discs)
- SMC1 (Structural maintenance of chromosomes 1)
- hep (hemipterous)
- Girdin (girdin)
- east (enhanced adult sensory threshold)
- Bap170 (Brahma associated protein 170kD)
- disp (dispatched)
- BRWD3 (BRWD3)
- Tlk (Tousled-like kinase)
- scny (scrawny)
- Apc (APC-like)
- mei-41 (meiotic 41)

Gene list: regulation of lamellipodium assembly (GO:0010591)
